# high-affinity L-glutamate transmembrane transporter activity

Organism: Bos taurus
Source: Gene Ontology annotations
Aspect: molecular function
Evidence codes: IEA electronic annotation; ISS sequence or structural similarity

Enables the transfer of glutamate from one side of a membrane to the other. In high-affinity transport the transporter is able to bind the solute even if it is only present at very low concentrations.

Genes annotated directly (2):
- SLC1A1 (solute carrier family 1 member 1): enables, IEA; ISS
- SLC1A3 (solute carrier family 1 member 3): enables, ISS; IEA

Identifier: GO:0005314
Parent terms: is a L-glutamate transmembrane transporter activity; is a glutamate:sodium symporter activity
